# PMC3898811 F7

Organism: Homo sapiens
Source: Enrichr library PFOCR Pathways 2023
Set type: genes read from a pathway figure of a published paper
Resource: https://pfocr.wikipathways.org/

Genes (9):
ALDOC, IK, LDHA, MMP2, MMP9, NANOG, PGK1, VIM, ZEB1

Study: PMC3898811
